Relations of Homo sapiens DDX51 in MSigDB transcription factor motif sets, through Pathway Commons

DDX51 has its expression controlled by ATF2; ATF3; ATF4; CREB1; E4F1; JUN.